5430427O19Rik
Mus musculus, miEAA, miRTarBase mature

microRNAs (6):
mmu-miR-1199-5p, mmu-miR-142a-5p, mmu-miR-3074-2-3p, mmu-miR-466l-3p, mmu-miR-540-3p, mmu-miR-677-5p
